Organism: Xenopus tropicalis
Source: Alliance of Genome Resources disease annotations
Evidence codes: IEA electronic annotation

Associated genes (1):
- tnnt1 (troponin T1, slow skeletal type): implicated via orthology, IEA based on TNNT1 (Hsa)

Disease: nemaline myopathy 5B
A nemaline myopathy that has material basis in autosomal recessive inheritance of a homozygous or compound heterozygous mutation in the TNNT1 gene on chromosome 19q13, with childhood onset.
Identifier: DOID:0081374
Synonyms: NEM5B; NEMALINE MYOPATHY 5B, AUTOSOMAL RECESSIVE, CHILDHOOD-ONSET
Parent terms: is a autosomal recessive disease; is a nemaline myopathy 5
